Transcription factor: ASCL5 (achaete-scute family bHLH transcription factor 5)
Species: Homo sapiens
Database: ChEA3 tissue library, retina
Content: genes co-expressed with the factor in samples of this tissue

Co-expressed genes (300):
RPL7L1P2 DHFRP2 U91328.2 RP11-556G22.1 CTD-2108O9.4 RP11-293G6__B.8 C3orf80 CCNL2P1 RP4-668E10.3 RP11-436M15.1 FMO10P RP11-32P22.1 MARK2P15 CNN2P10 OR13A1 RP11-641C17.4 CTD-2007F2.1 RP11-602M11.4 ADH5P3 RP11-735A19.2 RP11-365D9.1 FSCN1P1 DPRXP2 CBLIF EIF1P1
ACTL8 RPL7P39 NBAS NIPA2P1 H1-6 NMD3P1 NDUFAF4P4 TPMTP2 CTD-2285G11.1 RP11-641C17.3 RP13-225O21.5 ZNF727 AC006499.4 RP11-310A13.2 H4C10P NUDT19P5 MYCN DOCK8-AS1 TRIM60P17 RP11-107P7.1 RP1-62D2.4 KNOP1P4 RP11-119H12.4 RP1-66H9.1 KRT18P7
RP11-10A2.1 RP11-449H3.2 AC090625.1 CTD-2266L18.1 RP11-262H14.5 RP11-819M15.1 RP11-423F24.3 UROC1 HNRNPLP2 MTCO3P15 ROBO2P1 RP11-746P2.6 EGR4 RP11-261B23.1 RP11-49G2.4 KLRG2 PRAMEF9 RP11-393M18.5 TRIM51CP MROH9 DDX1 FMO8P RP4-668E10.2 SHISAL2B RP11-50D9.4
FRG1KP LRRC26 HTR6 AMN RP11-119H12.5 CTD-2526L21.3 GPR151 CTD-2560C21.1 RP11-479I16.2 RP4-735N21.1 PRAMEF26 RP11-535M15.2 PPIHP1 MTND5P40 RP11-18B3.2 CR392000.1 RP11-296O14.2 EDDM3CP RP11-810D13.1 AC068135.1 RP11-708L7.9 RP11-432M8.8 RCC2P6 CYP27B1 RP11-1H8.1
FOXD4 AC005741.2 FAM43B RP11-270L13.1 RP11-173E2.1 AL162151.3 SLC66A2P1 CTD-2270N23.1 SMC6 DUSP2 RP11-499P1.1 NUPR2 IL2 ARAFP3 AC090945.1 CDK8 RAP1BP2 FMO11P SUMO2P14 RP11-71H17.1 NR5A1 RP11-313C15.2 RP11-430C7.2 AC055733.1 RP11-241F15.10
RP11-406H23.5 CTD-2651C21.3 HMGB1P46 RP11-478C6.2 RP11-367O10.1 KCNK5 RP13-395E19.4 GS1-111G14.1 MTND1P36 CRYZP2 RP11-165N19.2 RP11-39E3.4 RP11-39E3.5 MTATP6P30 RPL4P2 RBBP4P1 LIN28B ARL2BPP4 CTC-422A18.2 RP11-214O14.1 RP11-422P24.9 RP11-567G24.1 RP11-63K6.1 RP11-613M10.8 RP11-432I13.6
RP11-345I18.4 ENPP7P4 RPL30P7 AC005229.5 OSTCP8 RP13-395E19.2 RP11-5A11.2 SNX18P7 SSU72L6 RP11-293A21.2 TCF24 RP11-651K21.1 SMCO3 RP11-592H6.3 CYCSP29 ZDHHC22 PGAM1P10 OXCT2 MTCO1P15 RP11-224O19.4 RP11-493G17.4 BRD7P4 RP11-390G14.1 CRISP2 SUMO2P19
RP11-956A19.1 VENTXP3 RP11-445P19.2 ETV3L RP11-1H8.4 RAD51AP2 ZNG1A COQ10BP2 KARS1P1 AC243790.1 RPS3AP17 GABRA5 DUX4L1 DUX4L2 DUX4L3 DUX4L5 DUX4L6 FAAHP1 MTATP6P15 DEFB133 HAUS1P3 OR2W6P RP11-578F21.1 RP11-269M20.2 RP11-369K16.1
RP11-746P2.3 AC124312.1 KCNF1 AC008074.5 RP11-577H5.1 HMGB3P4 LHX3 EIF4A1P11 TRIAP1P1 FDPSP1 CAMKV GS1-124K5.8 RP11-324E6.4 PNPLA1 RP11-73B2.6 RP11-415H23.4 PLPPR5 RP11-1217F2.22 PRDX3P4 RIPPLY2 PSMA3P1 ATP5PBP4 SETP10 AP000648.6 TRMT11
AURKAP1 GEN1 AC006499.1 RPL7L1P12 TGIF2P1 RP11-261B23.2 DPRXP1 RP1-99E18.2 RP11-340I6.4 DUTP1 CICP5 TRIM49D1 RP11-11N6.1 TAS1R1 VWC2L RPL7AP2 AL135791.1 VRK1 RP11-706C16.13 RP3-481F12.1 LDHAL6FP RP11-480G3.1 RP11-432I13.5 RP11-378J18.6 CALHM6
RP3-366N23.4 RP11-351E7.2 CSNK2A3 CCDC88C LYG2 ZMYND19P1 RP11-1281K21.2 GAMTP2 RP11-895M11.2 NPFF TRIM49B HNRNPMP1 RP4-581O6.1 ZC3H11B RPL5P8 RAB39A SH2D2A RIOX2 SNX18P25 AC079355.1 FKBP1AP3 GPRIN3 SF3A3P2 RP11-458I4.2 RP11-134G8.2
ZDHHC23 RAPGEF5 PUS7 AL022397.1 ABCF2P2 RP11-508N12.3 AC019181.3 CHCHD4P5 PFN1P3 SSU72L1 IFIT1P1 PRAMEF12 RP11-456J20.1 RP11-109L13.5 DDN FAM163A TRAF3 CTD-2302E22.5 RP11-334A14.2 RP4-595K12.1 AC055876.1 SPRTN RP11-529H22.1 OR2B2 RP11-586E1.1
